Organism: Homo sapiens
Source: Harmonizome dataset DISEASES Text-mining Gene-Disease Association Evidence Scores 2025
Set type: disease
Association: gene-disease associations from automated text-mining of biomedical literature
Measurement: association by text-mining

Genes (260):
VEGFB PGF IL6 UBAC1 RPE65 CRP IL1B TNF ALB LGALS1 TLR2 FLT1 IFNG PLAT KDR CD4 CXCL8 LTF IL10 CCL2 INS ANGPT2 FGF2 RBP3 FN1
ICAM1 MDH2 CNTF TLR4 TGFB2 IL1A ARMS2 CAMP TGFB1 IL17A TLR5 CRYGS RHO CARD9 CFH SLC9C1 FANCC CDS1 GUCY2D CXCL1 ACE MYD88 GPT VEGFC COL18A1
KRT12 CYP51A1 C3 CFI VEGFD OPTC CD8A IL2 SERPINF1 PLG TEK FGF7 ACTB MMP9 CLEC7A CXCL10 FGF16 EXOC1 HSPD1 FGF22 MYOC FGF6 FGF5 FGF20 CCL3
FGF17 TJP1 FGF18 FGF9 FGF3 FGF4 FGF8 PDGFC CSF3 FGF10 CSF2 MPO RLBP1 ABCA4 RPGR IL4 ICE2 VIM NGF PIGW OCLN CCN2 PXDN ERV3-1 HIF1A
ERVFRD-1 TLR1 POLR2B CASP1 FLT4 PXDNL GAPDH DEFB1 VTN PTPRC ERVW-1 IREB2 GDNF CXCL2 BDNF JUN ANGPT1 IGF1 TLR9 USH2A AKR1B1 CCL4 IFNB1 EGF CCL5
TLR3 IL18 LACRT IFNA1 KERA AKT1 CCL11 CASP3 CD248 RNASE7 CFB CD59 SUCLG2 FASLG PAX6 NFKB1 KRT3 PDGFB C5 CNGB3 CCK LY96 DNAJC28 IL5 CLEC6A
AIF1 RBPMS PTGS2 ITGAM CEP290 GPT2 VCAM1 GUK1 C5AR1 IL13 NR3C2 EPO POU4F1 ELN PDE6B RCVRN MTOR F2 NECTIN1 CFP CFD LCN1 GIMAP5 DEFB4A PECAM1
NPR1 STAT3 CHM PRTN3 CA5B CBS IFNA2 SAG FCGRT FAM120C TMSB4X RAD51 CA13 MERTK GFAP CDH5 CA5A CD101 MMP2 CD68 SCG3 CYP1B1 CA14 MMP8 VLDLR
CNGA3 CA7 PIK3CG PTX3 SORD PIK3CB PIK3CD CA8 CXCL12 VIP RGS9 CCL20 DCN NLRP3 AQP5 CYP3A4 PDGFRB TPI1 BEST1 SELE TRAM2 TIMP1 PIK3CA HGF LTA
ATP12A CXCR2 ATP4A SLC15A1 TLR7 NRP1 ITGB2 TAC1 PRPH2 CPAMD8 MAPK3 PLB1 TLR6 POMC ANXA5 ACE2 CD80 BMP8A MMP3 CA1 F3 MSRA CD274 TGFA HMGB1
NR4A1 CALM3 CD34 DHFR TOR1B CRYAA MUC5AC SLC16A8 CALML6 CALML4

Set: Endophthalmitis
A globe disease that is characterized by inflammation of the inside of the eye. (Human Disease Ontology, DOID_4692)
